TG(24:1(15Z)/18:1(9Z)/24:1(15Z))
Homo sapiens, Harmonizome dataset HMDB Metabolites of Enzymes

Link: http://www.hmdb.ca/metabolites/HMDB52077
Set type: metabolite
Association: protein-metabolite associations by manual literature curation
Measurement: association by literature curation

Genes (34):
CPT2 APOC3 LIPF LIPG MOGAT1 MOGAT3 CD36 MOGAT2 P4HB CEL MTTP PNLIPRP1 LIPE LIPC DGAT2 APOA1 PNLIPRP2 CPT1A APOB MGLL CES1 PNLIP PNPLA4 APOA4 PNPLA3
PLB1 LIPA APOE SLC27A1 CPT1B LPL CETP DGAT1 APOA5
